Gene list: Gastric Cancer
Species: Homo sapiens
Database: Harmonizome dataset DisGeNET Gene-Disease Associations
Description: disease cluster belonging to disease group cancer (Genetic Association Database)
Link: https://www.disgenet.org/browser/0/1/0/C0278502
Set type: disease
Association: gene-disease associations curated from genetic association studies
Measurement: genetic association by data aggregation from genome-wide association and other genetic association studies

Genes (16):
ANKRD36B CD24 CD28 CD44 CDH1 CHFR CHPT1 DHDDS DPYD ERBB2 IL10 MUC16 PDCD1 PDLIM7 PMP22 ZNF654
